Organism: Homo sapiens
Source: Harmonizome dataset GO Biological Process Annotations 2015
Set type: biological process

Genes (7):
GUCY1A1, TUSC2, EIF2AK2, TLR2, LTF, SLC25A6, TGFB1

Set: response to host immune response
Any process that results in a change in state or activity of a cell or an organism (in terms of movement, secretion, enzyme production, gene expression, etc.) as a result of detecting the immune response of the host organism. The host is defined as the larger of the organisms involved in a symbiotic interaction. (Gene Ontology, GO_0052572)
Link: http://amigo.geneontology.org/amigo/term/GO:0052572
